Organism: Homo sapiens
Source: Enrichr library Rummagene transcription factors
Set type: gene sets mined from supplementary tables of open-access papers
Resource: https://rummagene.com/

Genes (15):
SIRAL2, BMP4, ADAT2, CALD1, PABIR3, TRIM45, PEX3, GGCT, POGLUT3, ANKRD65, ADAMTS18, CDC42EP4, MTARC1, RHOH, MCM2

Gene list: PMC5692555-pnas.1708341114.sd04.xlsx-3TFs No TFAP2C-gene TFAP2C
Study: PMC5692555
